TG(22:2(13Z,16Z)/14:1(9Z)/22:4(7Z,10Z,13Z,16Z))
Homo sapiens, Harmonizome dataset HMDB Metabolites of Enzymes

Link: http://www.hmdb.ca/metabolites/HMDB54412
Set type: metabolite
Association: protein-metabolite associations by manual literature curation
Measurement: association by literature curation

Genes (34):
- PNLIP (pancreatic lipase)
- PNLIPRP2 (pancreatic lipase related protein 2 (gene/pseudogene))
- PNPLA3 (patatin like domain 3, 1-acylglycerol-3-phosphate O-acyltransferase)
- PNLIPRP1 (pancreatic lipase related protein 1)
- CD36 (CD36 molecule (CD36 blood group))
- LPL (lipoprotein lipase)
- DGAT2 (diacylglycerol O-acyltransferase 2)
- LIPA (lipase A, lysosomal acid type)
- DGAT1 (diacylglycerol O-acyltransferase 1)
- LIPG (lipase G, endothelial type)
- MTTP (microsomal triglyceride transfer protein)
- SLC27A1 (solute carrier family 27 member 1)
- LIPF (lipase F, gastric type)
- APOA4 (apolipoprotein A4)
- PNPLA4 (patatin like domain 4, phospholipase and triacylglycerol lipase)
- MOGAT3 (monoacylglycerol O-acyltransferase 3)
- P4HB (prolyl 4-hydroxylase subunit beta)
- PLB1 (phospholipase B1)
- CES1 (carboxylesterase 1)
- MGLL (monoglyceride lipase)
- MOGAT1 (monoacylglycerol O-acyltransferase 1)
- APOE (apolipoprotein E)
- APOC3 (apolipoprotein C3)
- CPT2 (carnitine palmitoyltransferase 2)
- LIPC (lipase C, hepatic type)
- MOGAT2 (monoacylglycerol O-acyltransferase 2)
- CPT1A (carnitine palmitoyltransferase 1A)
- APOB (apolipoprotein B)
- APOA5 (apolipoprotein A5)
- APOA1 (apolipoprotein A1)
- CPT1B (carnitine palmitoyltransferase 1B)
- CEL (carboxyl ester lipase)
- CETP (cholesteryl ester transfer protein)
- LIPE (lipase E, hormone sensitive type)
